CTD Gene-Disease Associations
Organism: Homo sapiens
Source: Harmonizome
Disease-gene interactions from manually curated literature

PGD, SLC22A8, SLC22A6, CARTPT, IL1B (Streptococcal Infections)
SLC19A2 (Thiamine responsive megaloblastic anemia syndrome; Thiamine-responsive megaloblastic anemia (TRMA) is characterized by a triad of megaloblastic anemia, non-type I diabetes mellitus, and sensorineural deafness. (Orphanet Rare Disease Ontology, Orphanet_49827))
HP (Foodborne Diseases)
FRMD7 (Nystagmus 1, congenital, X- linked)
SHFL1 (Split-hand/foot malformation with long bone deficiency)
DKBI (Dyskeratosis, Hereditary Benign Intraepithelial)
IRAK4, TIRAP (Invasive Pneumococcal Disease, Recurrent Isolated, 1)
RYR1 (Myopathy, Central Core)
CYP1A1, IL1A, GSTP1 (Fish Diseases)
ARHGEF6 (Mental Retardation, X-Linked 46)
MHS4 (Malignant hyperthermia susceptibility type 4)
AGT (Brain Stem Infarctions)
ATRX (Mental Retardation, X-Linked 52)
APC (Fibromatosis, Abdominal)
TGFB3 (Arrhythmogenic Right Ventricular Dysplasia, Familial, 1)
MTBS3 (MYCOBACTERIUM TUBERCULOSIS, SUSCEPTIBILITY TO, 3)
SOD2 (MICROVASCULAR COMPLICATIONS OF DIABETES, SUSCEPTIBILITY TO, 6)
SHH (Single upper central incisor)
AVSD1 (Atrioventricular Canal Defect; A congenital heart septal defect characterized by an abnormal or inadequate fusion of the superior and inferior endocardial cushions with the mid portion of the atrial septum and the muscular portion of the ventricular septum, thus allowing extra blood to circulate the lungs. (Human Disease Ontology, DOID_0050651))
IFT122 (Spinal Curvatures)
SM2 (HEPATIC FIBROSIS, SEVERE, SUSCEPTIBILITY TO, DUE TO SCHISTOSOMA MANSONI INFECTION)
ST14 (Ichthyosis with hypotrichosis, autosomal recessive)
SPG32 (Spastic Paraplegia 32, Autosomal Recessive)
KRT5 (Epidermolysis bullosa simplex with mottled pigmentation; Epidermolysis bullosa simplex with mottled pigmentation (EBS-MP) is a basal subtype of epidermolysis bullosa simplex (EBS, see this term) characterized by generalized blistering with mottled or reticulate brown pigmentation. (Orphanet Rare Disease Ontology, Orphanet_79397))
HNF1B (Renal cysts and diabetes syndrome; Renal cysts and diabetes syndrome (RCAD) is a rare form of maturity-onset diabetes of the young (MODY; see this term) characterized clinically by heterogeneous cystic renal disease and early-onset familial non-autoimmune diabetes. Pancreatic atrophy, liver dysfunction and genital tract anomalies are also features of the syndrome. (Orphanet Rare Disease Ontology, Orphanet_93111))
CDC14A (Deafness, Autosomal Recessive 32)
EGR2, AMACR, MPZ, PRX, PMP22 (Hereditary Sensory and Motor Neuropathy)
TRPV4, SMN2, SMN1 (Muscular Atrophy, Spinal)
SEMA4A (Cone-Rod Dystrophy 10)
FANCB (Fanconi Anemia, Complementation Group B)
